tap2
Homo sapiens, Harmonizome dataset GeneRIF Biological Term Annotations

transporter 2, ATP-binding cassette, sub-family B (MDR/TAP). The membrane-associated protein encoded by this gene is a member of the superfamily of ATP-binding cassette (ABC) transporters. ABC proteins transport various molecules across extra- and intra-cellular membranes. ABC genes are divided into seven distinct subfamilies (ABC1, MDR/TAP, MRP, ALD, OABP, GCN20, White). This protein is a member of the MDR/TAP subfamily. Members of the MDR/TAP subfamily are involved in multidrug resistance. This gene is located 7 kb telomeric to gene family member ABCB2. The protein encoded by this gene is involved in antigen presentation. This protein forms a heterodimer with ABCB2 in order to transport peptides from the cytoplasm to the endoplasmic reticulum. Mutations in this gene may be associated with ankylosing spondylitis, insulin-dependent diabetes mellitus, and celiac disease. Alternative splicing of this gene produces products which differ in peptide selectivity and level of restoration of surface expression of MHC class I molecules. [provided by RefSeq, Feb 2014] (NCBI Entrez Gene Database, 6891)

Set type: biological term
Association: gene-biological term associations from literature-supported statements describing functions of genes
Measurement: association by literature curation

Genes (9):
- ABCB1 (ATP binding cassette subfamily B member 1)
- B2M (beta-2-microglobulin)
- BIRC2 (baculoviral IAP repeat containing 2)
- IFNG (interferon gamma)
- IL12A (interleukin 12A)
- PSMB5 (proteasome 20S subunit beta 5)
- PSMB8 (proteasome 20S subunit beta 8)
- TAP1 (transporter 1, ATP binding cassette subfamily B member)
- TAP2 (transporter 2, ATP binding cassette subfamily B member)
